Relations of Homo sapiens RRM2 in curated interaction databases, through Pathway Commons

RRM2 interacts with ANAPC15 (IntAct/BioGRID) [PMID 26496610]; ANAPC4 (IntAct/BioGRID) [PMID 26186194, 28514442, 33961781]; AR (BioGRID) [PMID 32814769]; ASNS (BioGRID) [PMID 26344197]; BAG2 (BioGRID) [PMID 33961781]; BCR (IntAct/BioGRID) [PMID 32707033]; BICD2 (BioGRID) [PMID 28718761]; CCDC6 (BioGRID) [PMID 35384245]; CCNF (IntAct/BioGRID) [PMID 22632967, 31130363, 35813202, 36114006]; CDC16 (BioGRID) [PMID 33961781]; CDC23 (BioGRID) [PMID 33961781]; CDC27 (IntAct/BioGRID) [PMID 26186194, 28514442, 33961781]; CDH1 (HPRD) [PMID 12655059]; CDK1 (IntAct/HPRD) [PMID 9990288, 22632967]; CEP170 (IntAct/BioGRID) [PMID 26638075]; CFTR (IntAct/BioGRID) [PMID 26618866]; CLEC4E (BioGRID) [PMID 34709727]; CREB1 (BioGRID) [PMID 33961781]; CSTF1 (BioGRID) [PMID 26344197]; DDX19B (BioGRID) [PMID 26344197]; DNAAF5 (BioGRID) [PMID 26344197]; DNM1L (IntAct/DIP/BioGRID) [PMID 18330356]; DYRK1A (BioGRID) [PMID 31024071]; E2F1 (IntAct) [PMID 34591642]; ELAVL1 (BioGRID) [PMID 19322201].
RRM2 interacts with FAF2 (IntAct/BioGRID) [PMID 26186194, 26389662, 28514442, 33961781]; FAT1 (IntAct/BioGRID) [PMID 26186194, 28514442, 33961781]; FAT3 (IntAct/BioGRID) [PMID 26186194, 28514442, 33961781]; FAT4 (IntAct/BioGRID) [PMID 26186194, 28514442, 33961781]; FGFR4 (IntAct/BioGRID) [PMID 35384245]; FHIP1A (IntAct) [PMID 34882091]; FZR1 (IntAct/BioGRID) [PMID 22632967, 26186194, 28514442, 33306668, 33961781]; GDI1 (BioGRID) [PMID 35831314]; HNRNPH1 (BioGRID) [PMID 26760575]; HRNR (BioGRID) [PMID 33961781]; HSP90AA1 (BioGRID) [PMID 25452130]; HSPA1A (BioGRID) [PMID 33961781]; HSPA1B (BioGRID) [PMID 33961781]; HSPA4 (BioGRID) [PMID 25452130]; HSPA7 (BioGRID) [PMID 33961781]; HSPA8 (IntAct/BioGRID) [PMID 29568061, 33961781]; INPPL1 (IntAct/BioGRID) [PMID 26186194, 28514442, 33961781]; KAT5 (BioGRID) [PMID 20159953]; KBTBD4 (BioGRID) [PMID 33417871]; KIFBP (BioGRID) [PMID 26186194]; LMNA (BioGRID) [PMID 32344865]; MAP3K2 (IntAct/BioGRID) [PMID 32707033]; MAP7D3 (BioGRID) [PMID 35831314]; MAPK1 (BioGRID) [PMID 26344197]; MKS1 (IntAct/BioGRID) [PMID 26638075].
RRM2 interacts with MYC (BioGRID) [PMID 29467282]; NCBP3 (BioGRID) [PMID 33961781]; NCCRP1 (BioGRID) [PMID 33961781]; NONO (BioGRID) [PMID 22939629]; NPLOC4 (BioGRID) [PMID 26344197]; NR1H4 (BioGRID) [PMID 22632967]; NTRK1 (BioGRID) [PMID 25921289]; NUP43 (BioGRID) [PMID 32344865]; OFD1 (IntAct/BioGRID) [PMID 26638075]; PCDH20 (IntAct/BioGRID) [PMID 26186194, 28514442, 33961781]; PCDH7 (IntAct/BioGRID) [PMID 26186194, 28514442, 33961781]; PCDHGA11 (IntAct/BioGRID) [PMID 26186194, 28514442, 33961781]; PCDHGC3 (IntAct/BioGRID) [PMID 26186194, 28514442, 33961781]; PCM1 (IntAct/BioGRID) [PMID 26638075, 35384245]; PCMT1 (BioGRID) [PMID 22939629]; PITHD1 (BioGRID) [PMID 33961781]; PLEKHA4 (BioGRID) [PMID 31091453]; PLK1 (BioGRID) [PMID 25659891, 26344197]; PLK3 (BioGRID) [PMID 12548019]; PML (BioGRID) [PMID 34795231]; POC1A (IntAct/BioGRID) [PMID 26638075]; PPP2R5D (BioGRID) [PMID 26344197]; PRKN (BioGRID) [PMID 35256949]; RAP1GDS1 (BioGRID) [PMID 26186194]; RBM39 (BioGRID) [PMID 28302793].
RRM2 interacts with RBMX (BioGRID) [PMID 22939629]; RET (IntAct/BioGRID) [PMID 26638075, 35384245]; RRM1 (IntAct/DIP/BioGRID/HPRD) [PMID 11781084, 12615712, 14583450, 17726094, 20159953, 21336276 and 5 more]; RRM2B (IntAct/BioGRID/HPRD) [PMID 14729598, 26186194, 28514442, 33961781]; SCLT1 (IntAct/BioGRID) [PMID 26638075]; SDCBP (IntAct/BioGRID) [PMID 32296183]; SDHAF2 (IntAct/BioGRID) [PMID 26496610]; SEC31A (BioGRID) [PMID 35831314]; SIRT6 (BioGRID) [PMID 34244565]; SKP2 (BioGRID) [PMID 18820369]; SLK (IntAct/BioGRID) [PMID 32707033]; SPAG9 (IntAct/BioGRID) [PMID 28514442]; STIL (IntAct/BioGRID) [PMID 26638075]; STIP1 (BioGRID) [PMID 33239621]; STK16 (IntAct/BioGRID) [PMID 32707033]; TMEM248 (IntAct/BioGRID) [PMID 26496610]; TOLLIP (BioGRID) [PMID 33545068]; TOP3B (BioGRID) [PMID 34709727]; TP53 (DIP/BioGRID/HPRD) [PMID 12615712]; TRIM25 (BioGRID) [PMID 29117863]; TRIM67 (BioGRID) [PMID 36215168]; TSG101 (IntAct) [PMID 19549727]; TTC19 (BioGRID) [PMID 26186194]; VCP (BioGRID) [PMID 29540532]; YWHAG (IntAct/BioGRID) [PMID 36931259].
RRM2 interacts with YWHAH (IntAct/BioGRID) [PMID 36931259]; ZNG1A (IntAct/BioGRID) [PMID 26186194, 28514442, 33961781]; ZRANB1 (BioGRID) [PMID 35944360].
RRM2 is affected by iron(3+) (IntAct) [PMID 14681455, 18997010, 24600515]; magnesium(2+) (IntAct) [PMID 14681455, 18997010, 24600515].
RRM2 is in a complex with RRM1 (IntAct) [PMID 14681455, 18997010, 24600515].